# MP_LARGE_FACE

Organism: Mus musculus
Source: MSigDB 2026.2.Mm, Mammalian Phenotype Ontology

presence of an abnormally large face

Members (7):
- Src (src proto-oncogene, non-receptor tyrosine kinase)
- Col1a1 (collagen, type I, alpha 1)
- Ids (iduronate 2-sulfatase)
- Idua (iduronidase, alpha-L)
- Psip1 (PC4 and SFRS1 interacting protein 1)
- Ankrd11 (ankyrin repeat domain 11)
- Apaf1 (apoptotic peptidase activating factor 1)

Exact source: MP:0030068
